Organism: Homo sapiens
Source: Harmonizome dataset GO Biological Process Annotations 2025
Set type: biological process
Association: gene-biological process associations from curated gene annotations
Measurement: association by literature curation

Genes (16):
CENPA, CENPC, CENPE, CENPF, CENPI, CENPT, CENPV, CENPW, DLGAP5, HJURP, MIS12, MIS18A, NASP, OIP5, POGZ, SUGT1

Set: centromere complex assembly
The aggregation, arrangement and bonding together of proteins and centromeric DNA molecules to form a centromeric protein-DNA complex. Includes the formation of the chromatin structures which form a platform for the kinetochore, and assembly of the kinetochore onto this specialized chromatin. In fission yeast and higher eukaryotes this process also includes the formation of heterochromatin at the outer repeat (pericentric) regions of the centromere. (Gene Ontology, GO_0034508)
Link: http://amigo.geneontology.org/amigo/term/GO:0034508
